Gene list: Wnt-activated receptor activity (GO:0042813)
Species: Danio rerio
Database: FishEnrichr library GO Molecular Function 2018
Set type: genes annotated to a Gene Ontology molecular function

Genes (24):
- egf (epidermal growth factor)
- frzb (frizzled related protein)
- fzd10 (frizzled class receptor 10)
- fzd2 (frizzled class receptor 2)
- fzd3a (frizzled class receptor 3a)
- fzd3b (frizzled class receptor 3b)
- fzd4 (frizzled class receptor 4)
- fzd5 (frizzled class receptor 5)
- fzd7a (frizzled class receptor 7a)
- fzd7b (frizzled class receptor 7b)
- fzd8a (frizzled class receptor 8a)
- fzd8b (frizzled class receptor 8b)
- fzd9a (frizzled class receptor 9a)
- fzd9b (frizzled class receptor 9b)
- LOC101884738 (secreted frizzled-related protein 5)
- LOC103908663
- lrp5 (low density lipoprotein receptor-related protein 5)
- lrp6 (low density lipoprotein receptor-related protein 6)
- sfrp1a (secreted frizzled-related protein 1a)
- sfrp1b (secreted frizzled-related protein 1b)
- sfrp2 (secreted frizzled-related protein 2)
- sfrp5 (secreted frizzled-related protein 5)
- smo (smoothened, frizzled class receptor)
- szl (sizzled)
